microRNA set: cell leading edge (GO:0031252)
Species: Rattus norvegicus
Database: miEAA, GO Annotations indirect mature

microRNAs (14):
- rno-miR-320-3p
- rno-miR-185-5p
- rno-miR-382-5p
- rno-miR-223-3p
- rno-let-7b-5p
- rno-miR-138-5p
- rno-let-7a-5p
- rno-let-7i-5p
- rno-miR-129-5p
- rno-let-7c-5p
- rno-miR-378a-5p
- rno-let-7d-3p
- rno-miR-92a-3p
- rno-miR-139-5p
